Gene list: proline transport
Species: Homo sapiens
Database: Harmonizome dataset GO Biological Process Annotations 2025
Description: The directed movement of proline, pyrrolidine-2-carboxylic acid, into, out of or within a cell, or between cells, by means of some agent such as a transporter or pore. (Gene Ontology, GO_0015824)
Link: http://amigo.geneontology.org/amigo/term/GO:0015824
Set type: biological process
Association: gene-biological process associations from curated gene annotations
Measurement: association by literature curation

Genes (9):
SLC1A4, SLC36A4, SLC38A2, SLC3A2, SLC6A15, SLC6A17, SLC6A20, SLC6A7, SLC7A5
